Transmembrane transport: mitochondrial: solute carrier
Caenorhabditis elegans, WormCat

Genes (34):
- slc-25A18.1 (Mitochondrial glutamate carrier 1)
- slc-25A29 (Mitochondrial carnitine/acylcarnitine carrier protein CACL)
- T05F1.8 (Phosphate carrier protein, mitochondrial)
- slc-25A37 (Mitoferrin)
- Y43C5B.3 (SLC (SoLute Carrier) homolog)
- C14C10.1 (Phosphate carrier protein, mitochondrial)
- slc-25A32 (Mitochondrial folate transporter/carrier)
- C47E12.2 (ADP/ATP translocase)
- slc-25A10 (Mitochondrial dicarboxylate carrier)
- F25B4.7 (ADP/ATP translocase)
- misc-1 (Mitochondrial 2-oxoglutarate/malate carrier protein)
- hpo-12 (Mitochondrial thiamine pyrophosphate carrier)
- R07E3.4 (ADP/ATP translocase)
- slc-25A26 (Mitochondrial carrier protein PET8)
- dif-1 (Protein dif-1)
- ant-1.3 (ADP/ATP translocase)
- slc-25A21 (Mitochondrial 2-oxodicarboxylate carrier)
- ant-1.1 (ADP/ATP translocase)
- slc-25A42 (Mitochondrial coenzyme A transporter SLC25A42)
- T09F3.2 (uncharacterized protein)
- slc-25A51 (Solute carrier family 25 member 51)
- ant-1.4 (ADP/ATP translocase)
- F55A11.4 (EF-hand domain-containing protein)
- T10F2.2 (Mitochondrial ornithine transporter 1)
- F01G4.6 (Phosphate carrier protein, mitochondrial)
- R07B7.10 (SLC (SoLute Carrier) homolog)
- ant-1.2 (ADP/ATP translocase)
- slc-25A18.2 (SLC (SoLute Carrier) homolog)
- slc-25A46 (Solute carrier family 25 member 46)
- F13G3.7 (SLC (SoLute Carrier) homolog)
- K11H3.3 (Putative tricarboxylate transport protein, mitochondrial)
- C16C10.1 (putative mitochondrial carrier C16C10.1)
- Y37B11A.3 (Citrate transport protein)
- C33F10.12 (Phosphate carrier protein, mitochondrial)
